renal-hepatic-pancreatic dysplasia
Drosophila melanogaster, Alliance of Genome Resources disease annotations

A physical disorder characterized by pancreatic fibrosis, renal dysplasia and hepatic dysgenesis; it is usual fatal soon after birth.

Identifier: DOID:0060259
Synonyms: Ivemark's syndrome; RHPD
Parent terms: is a physical disorder; is a pancreas disease; is a cystic kidney disease; is a liver disease
Evidence codes: IEA electronic annotation

Associated genes (1):
- niki (nimA-like kinase): implicated via orthology, IEA based on NEK8 (Hsa)
